Gene set: PMC3236823__F2
Species: Homo sapiens
Database: Harmonizome dataset PFOCR Pathway Figure Associations 2023
Description: Evolution of the mTOR pathway (Pathway Figure Optical Character Recognition, )
Study: PMC3236823
Link: https://pfocr.wikipathways.org/figures/PMC3236823__F2.html
Set type: pathway

Genes (14):
- TSC1 (TSC complex subunit 1)
- INSR (insulin receptor)
- RICTOR (RPTOR independent companion of MTOR complex 2)
- HERC1 (HECT and RLD domain containing E3 ubiquitin protein ligase family member 1)
- PLD1 (phospholipase D1)
- TSC2 (TSC complex subunit 2)
- RHEB (Ras homolog, mTORC1 binding)
- MTOR (mechanistic target of rapamycin kinase)
- TNF (tumor necrosis factor)
- PDK1 (pyruvate dehydrogenase kinase 1)
- SGK1 (serum/glucocorticoid regulated kinase 1)
- GSK3B (glycogen synthase kinase 3 beta)
- PTEN (phosphatase and tensin homolog)
- MAP4K3 (mitogen-activated protein kinase kinase kinase kinase 3)
